Organism: Arabidopsis thaliana
Source: Gene Ontology annotations
Aspect: molecular function
Evidence codes: IEA electronic annotation

Genes annotated directly (1):
- PLMT: enables, IEA

GO term: phosphatidylethanolamine N-methyltransferase activity
Catalysis of the reaction: S-adenosyl-L-methionine + phosphatidylethanolamine = S-adenosyl-L-homocysteine + H+ + phosphatidyl-N-methylethanolamine.
Identifier: GO:0004608
Parent terms: is a N-methyltransferase activity; is a S-adenosylmethionine-dependent methyltransferase activity
